Organism: Homo sapiens
Source: GenCC gene-disease validity submissions

Genes (1):
- SNF8 (SNF8 subunit of ESCRT-II): strong (autosomal recessive, PanelApp Australia) PMID:38423010

Disease: developmental and epileptic encephalopathy 115
Identifier: MONDO:0968946
